Gene set: epidermal placode
Species: Danio rerio
Database: FishEnrichr library Anatomy GeneRIF
Set type: genes linked to the term through PubMed papers that mention both

Genes (11):
- dlx4b (distal-less homeobox 4b)
- foxi1 (forkhead box i1)
- tfap2c (transcription factor AP-2 gamma (activating enhancer binding protein 2 gamma))
- foxi3b (forkhead box I3b)
- eda (ectodysplasin A)
- foxi3a (forkhead box I3a)
- lye (lymphocyte antigen-6, epidermis)
- foxi2 (forkhead box I2)
- dlx3b (distal-less homeobox 3b)
- tfap2a (transcription factor AP-2 alpha)
- edar (ectodysplasin A receptor)
